Compound: PD226495
Species: Homo sapiens
Database: Probes & Drugs

Targets (9):
- ALDH1A1 (aldehyde dehydrogenase 1 family member A1): biochemical pActivity 6.2
- FTL (ferritin light chain): biochemical pActivity 4.45
- KMT2A (lysine methyltransferase 2A): biochemical pActivity 4.75
- LMNA (lamin A/C): biochemical pActivity 5.65
- MAPT (microtubule associated protein tau): biochemical pActivity 5.0
- MEN1 (menin 1): biochemical pActivity 4.75
- RCE1 (Ras converting CAAX endopeptidase 1): biochemical pActivity 5.96
- TIMM10 (translocase of inner mitochondrial membrane 10): biochemical pActivity 4.94
- TIMM23 (translocase of inner mitochondrial membrane 23): biochemical pActivity 5.02
